Set: GOBP_AXONEMAL_DYNEIN_COMPLEX_ASSEMBLY
Species: Homo sapiens
Database: MSigDB 2026.2.Hs, GO biological process
Description: axonemal dynein complex assembly
Exact source: GO:0070286

Members (39):
DNAAF3, DNAH1, DNAH3, DNAAF5, DNAAF6, DNHD1, CCDC63, ODAD3, DNAAF11, DNAH5, DAW1, DNAL1, CCDC40, ODAD2, CFAP100, DNAAF4, DNAI3, CFAP73, DNAAF2, DRC2, DNAH7, DNAAF19, DNAH8, ODAD4, ODAD1,
DNAI4, DNAAF8, TTC12, DRC1, CCDC39, DNAI1, DNAI2, DNAH2, CLXN, ZMYND10, DNAH17, DNAAF10, SPAG1, DNAAF1
